ribonucleoside triphosphate phosphatase activity
Xenopus laevis, Gene Ontology annotations

Catalysis of the reaction: a ribonucleoside triphosphate + H2O = a ribonucleoside diphosphate + H+ + phosphate.

Identifier: GO:0017111
Synonyms: NTPase activity
Parent terms: is a pyrophosphatase activity
Child terms with annotated genes: GTPase activity (365); ATP hydrolysis activity (266)
Aspect: molecular function
Further genes annotated only to more specific terms: 630
Evidence codes: IEA electronic annotation; ISS sequence or structural similarity

Genes annotated directly (4):
- entpd4.S (ectonucleoside triphosphate diphosphohydrolase 4 S homeolog): enables, IEA
- dhx9.L (DEAH-box helicase 9 L homeolog): enables, ISS
- entpd4.L (ectonucleoside triphosphate diphosphohydrolase 4 L homeolog): enables, IEA
- entpd7.L (ectonucleoside triphosphate diphosphohydrolase 7 L homeolog): enables, IEA
